Alkbh5 (alkB homolog 5, RNA demethylase)
Mus musculus, ChIP-Atlas target genes

Method: ChIP-seq peaks within 1 kb of the transcription start site, averaged over public experiments; at most 1,000 genes are listed

Genes ranked by mean peak score (14):
Rps29, Sspn, H3c6, H2bc6, H1f4, Eapp, Hjurp, A730008H23Rik, H3c13, H2bc18, Dis3l, Prdm15, H3c7, H1f3
